F-actin capping protein complex (GO:0008290)
Mus musculus, miEAA, GO Annotations indirect mature

microRNAs (21):
- mmu-let-7b-5p
- mmu-miR-124-3p
- mmu-miR-15a-5p
- mmu-miR-1843a-5p
- mmu-miR-1941-5p
- mmu-miR-297a-5p
- mmu-miR-3089-5p
- mmu-miR-329-3p
- mmu-miR-3474
- mmu-miR-362-3p
- mmu-miR-362-5p
- mmu-miR-375-3p
- mmu-miR-377-3p
- mmu-miR-466f-3p
- mmu-miR-466q
- mmu-miR-467f
- mmu-miR-669c-3p
- mmu-miR-693-5p
- mmu-miR-758-3p
- mmu-miR-764-3p
- mmu-miR-875-5p
